Organism: Homo sapiens
Source: Enrichr library Rare Diseases GeneRIF ARCHS4 Predictions
Set type: genes associated with a disease
Resource: https://www.ncbi.nlm.nih.gov/gene/about-generif

Genes (200):
RUSF1, CDK16, ZSWIM8, CMTR1, DAG1, SLC7A1, PLCB3, PSMD3, SRCAP, KIF1C, ACTN1, ARHGEF11, SIN3B, PLEKHM2, ABL1, SEC16A, ACTN4, ARHGAP35, TRIM28, PIEZO1, RAD23B, HUWE1, MYO1C, MAP4, BAG6,
PRPF8, BCL9L, STRN4, ACAP3, CENPB, U2AF2, PTBP1, INPPL1, ANKRD52, PKD1P1, MLEC, SLC27A4, SND1, ERF, ISY1-RAB43, SEC24C, DNM2, PRRC2A, KLC2, HIRA, SEC61A1, MYH9, ATXN2L, MCM3AP, GNB1,
PLXNB2, FKBP10, PRPF19, PLCG1, EIF4G1, POLR2A, DDB1, RRBP1, ARFGAP1, NFE2L1, SLC39A7, BSG, TFE3, EIF4H, SKI, HDLBP, HMGXB3, NEURL4, UPF1, HCFC1, PRRC2B, CIC, DVL3, CLPTM1, MYBBP1A,
VARS1, RAB35, NOP9, FLII, HNRNPUL1, TRAF7, FAM168B, GALNT2, BCAR1, COPG1, PKM, XAB2, ANAPC2, UBR4, UBE3C, BLTP2, SBF1, PTPN23, HNRNPL, RP11-958N24.1, UBA1, BTBD2, SENP3, SZRD1, INF2,
TRIO, CNOT12, MAPKAP1, POM121, SREBF2, DHX37, NUCB1, SLC4A2, USP5, GANAB, APH1A, DHX38, DYNC1H1, CARM1, ACIN1, TNPO2, VCP, CCAR2, RANGAP1, GPR107, SRRM2, SH3BP5L, MPRIP, CHPF2, KDM5C,
LRRC59, TBC1D9B, FBXL19, SUPT6H, SYMPK, REXO1, ZC3H7B, PCNX3, PTPA, TAOK2, MOGS, GAK, CAPNS1, NUMA1, AP2B1, PRKCSH, LASP1, NDST1, CDC42BPB, NOMO1, TRRAP, SCRIB, MGAT4B, CLUH, SMG5,
GCN1, AP3D1, PRR12, NACC2, NCOR2, SURF4, DAPK3, INCENP, ATXN7L3, LMNB2, MINK1, TLN1, CEP170B, PHRF1, TMEM63B, NELFB, LAMB2, TMEM184B, NACC1, CALR, WDR1, CLTC, ZDHHC5, SPTAN1, PIP5K1C,
AKT1, USP19, ATP1A1, FLNA, SDF4, GTF3C1, EIF3B, KHSRP, NIBAN2, SCAF1, INTS1, TMEM259, EEF2, GATAD2A, SEPTIN9, SNRNP70, ATP2A2, LONP1, HYOU1, SLC12A4, P4HB, DVL1, SUPT5H, GBF1, EXOC7

Gene set: Marie type ataxia
